Set: endosomal vesicle fusion
Species: Homo sapiens
Database: Harmonizome dataset GO Biological Process Annotations 2023
Description: The homotypic fusion of endocytic vesicles to form or add to an early endosome. (Gene Ontology, GO_0034058)
Link: http://amigo.geneontology.org/amigo/term/GO_0034058
Set type: biological process
Association: gene-biological process associations from curated gene annotations
Measurement: association by literature curation

Genes (11):
- ANKFY1 (ankyrin repeat and FYVE domain containing 1)
- SAMD9 (sterile alpha motif domain containing 9)
- TGFBRAP1 (transforming growth factor beta receptor associated protein 1)
- VPS11 (VPS11 core subunit of CORVET and HOPS complexes)
- VPS16 (VPS16 core subunit of CORVET and HOPS complexes)
- VPS18 (VPS18 core subunit of CORVET and HOPS complexes)
- VPS33A (VPS33A core subunit of CORVET and HOPS complexes)
- VPS39 (VPS39 subunit of HOPS complex)
- VPS41 (VPS41 subunit of HOPS complex)
- VPS4A (vacuolar protein sorting 4 homolog A)
- VPS8 (VPS8 subunit of CORVET complex)
